magnesium ion homeostasis
Rattus norvegicus, Gene Ontology annotations

Any process involved in the maintenance of an internal steady state of magnesium ions within an organism or cell.

Identifier: GO:0010960
Parent terms: is a monoatomic cation homeostasis; is a inorganic ion homeostasis
Child terms with annotated genes: intracellular magnesium ion homeostasis (6)
Aspect: biological process
Evidence codes: IBA biological aspect of ancestor; IEA electronic annotation; ISO sequence orthology; ISS sequence or structural similarity

Genes annotated directly (11):
- Trmt10a (tRNA methyltransferase 10A): acts upstream of or within, ISO
- Mtss1 (MTSS I-BAR domain containing 1): acts upstream of or within, ISO
- Pth (parathyroid hormone): involved in, IEA; ISO
- Cnnm1 (cyclin and CBS domain divalent metal cation transport mediator 1): involved in, IEA
- Trpm7 (transient receptor potential cation channel, subfamily M, member 7): involved in, ISO
- Cnnm2 (cyclin and CBS domain divalent metal cation transport mediator 2): acts upstream of or within, ISO | involved in, IEA; IBA
- Ank3 (ankyrin 3): involved in, ISS; ISO
- Cnnm3 (cyclin and CBS domain divalent metal cation transport mediator 3): involved in, IEA; IBA
- Cnnm4 (cyclin and CBS domain divalent metal cation transport mediator 4): acts upstream of or within, ISO | involved in, IEA; IBA
- Enpp1 (ectonucleotide pyrophosphatase/phosphodiesterase 1): involved in, ISO
- Kcna1 (potassium voltage-gated channel subfamily A member 1): involved in, ISS; ISO

Further genes annotated to more specific terms (5):
Edn3, Kel, Slc41a1, Tmem94, Xk
